# response to diphenidol

Organism: Gallus gallus
Source: Gene Ontology annotations
Aspect: biological process
Evidence codes: IDA direct assay

Any process that results in a change in state or activity of a cell or an organism (in terms of movement, secretion, enzyme production, gene expression, etc.) as a result of a diphenidol stimulus.

Genes annotated directly (1):
- TAS2R40 (taste 2 receptor member 40): involved in, IDA (part of cellular response to diphenidol) PMID:25796330

Further genes annotated to more specific terms (1):
- TAS2R7 (taste receptor, type 2, member 7)

Identifier: GO:1904560
Parent terms: is a response to alcohol; is a response to nitrogen compound
Child terms with annotated genes: cellular response to diphenidol (2)
